positive regulation of core promoter binding (GO:1904798)
Rattus norvegicus, miEAA, GO Annotations indirect mature

microRNAs (4):
rno-miR-146b-5p rno-miR-200a-3p rno-miR-146a-5p rno-miR-135a-5p
